retinal macular dystrophy 4
Xenopus laevis, Alliance of Genome Resources disease annotations

A retinal macular dystrophy characterized by late-onset macular degeneration, with multiple drusen-like deposits, macular geographic atrophy, and choroidal neovascularization that has material basis in heterozygous mutation in the CLEC3B gene on chromosome 3p21.

Identifier: DOID:0070441
Synonyms: MCDR4
Parent terms: is a retinal macular dystrophy
Evidence codes: IEA electronic annotation

Associated genes (1):
- clec3b.L (C-type lectin domain family 3 member B L homeolog): implicated via orthology, IEA based on CLEC3B (Hsa)
